Organism: Mus musculus
Source: Alliance of Genome Resources disease annotations
Evidence codes: IEA electronic annotation

Associated genes (1):
- Mtrfr (mitochondrial translation release factor in rescue): implicated via orthology, IEA based on MTRFR (Hsa)

Disease: combined oxidative phosphorylation deficiency 7
A combined oxidative phosphorylation deficiency that has material basis in homozygous or compound heterozygous mutation in C12orf65 on chromosome 12q24.31.
Identifier: DOID:0111487
Synonyms: COMBINED OXIDATIVE PHOSPHORYLATION DEFECT TYPE 7; COXPD7; severe C12ORF65-related combined oxidative phosphorylation defect; severe C12ORF65-related COXPD
Parent terms: is a autosomal recessive disease; is a combined oxidative phosphorylation deficiency; is a mitochondrial encephalomyopathy
